Nuclear bodies (subcellular location)
Homo sapiens, Human Protein Atlas

Genes (626):
C1GALT1, ANKMY1, CRTC1, LSG1, NBR1, PTPRJ, GMFB, TBX1, HMBOX1, PLSCR4, HIVEP1, SUMO2, GALNT17, MSANTD3, CREB5, RERE, LPAR4, USP15, MED11, LETM2, EIF2D, PBX1, NPAS4, AMER3, DDX20,
RANBP9, HES6, SETBP1, SLC5A7, CCDC159, INO80, RNF169, PPM1M, SLC10A5, FHAD1, UBAP1L, CDCP1, TRIM25, RASL11A, MAU2, PGP, HBS1L, EFCAB5, EPB41, CCNL1, SCARF2, KMT2E, NCOA7, TARBP2, CENPC,
HAND1, RASL11B, KLHL18, EPC1, TSSK1B, ZNF662, KCNE4, PNMA8A, XRRA1, CCNI, ATF7IP, GIPC3, PARP1, EXO1, POU6F1, RXRG, OTP, CLCF1, PGRMC2, LARS1, DKK3, CCDC82, RAD9A, GSDMA, NUTM2F,
HIPK3, IFT54, MAMLD1, BNC2, SLTM, MYH9, IRAG1, TCAF1, DIPK1B, APOL6, EIF4H, ZKSCAN1, PRKAG1, CASKIN1, SIRPB2, TSKU, CBX3, LRRC2, LSM11, TMEM132E, GEMIN6, ARHGEF19, ENSG00000272822, CCNDBP1, SUMO1,
CIB1, SUDS3, CLIC3, RPL4, SMNDC1, HEY2, DNAJC28, SPEF2, MED14, CFAP36, ZCCHC12, ZNF174, PPME1, EXOSC1, RNF2, MAF, POLR3G, BMI1, BKGD, NUFIP2, ZBTB5, SUMO3, LYSMD2, PRPF40B, PRDM15,
SERF1A, DVL2, TNKS, PSMG2, SNRPA1, SENP7, H1-0, ICE2, ZSCAN12, DBF4, LHX5, MRPL44, SPATA31H1, LSM10, EVPLL, SNRPD3, TMEM94, CABLES1, MTBP, RAPGEF5, TIGD1, PRRC2B, SCMH1, SUMO4, CREBBP,
SMIM2, SUZ12, IKZF2, CCNA1, INTS7, DALRD3, MSH3, CTCFL, EYA1, ZNF8, PARG, DTX1, ABL1, ALX1, CASP8AP2, TDP2, C8orf58, EAF1, FZD2, RSC1A1, SGO2, SMCHD1, NR2E1, PRR23B, SUGP2,
DYNC2I2, ZNF222, ATRX, INTS14, PARP11, INCA1, ZNF511, FAM163B, CHAMP1, NUTM2A, PRR19, MCIDAS, CCDC102A, ADCY5, PRR23C, PSKH2, C4orf33, DHX8, YY2, TMEM255A, TCF7L2, ZNF778, SLC3A1, EFHB, FGF2,
USP28, MAGEA11, CGNL1, WWTR1, LBX1, INO80B, MYCT1, LRRC73, WRAP53, PPWD1, MKNK2, TNIP3, TSACC, TRIP4, BLMH, PHTF1, KLF11, ANKRD62, INTS6L, SCN1A, ASH1L, ELMOD2, WDR76, PSMB7, CDT1,
AMZ2, SRP19, ABHD8, ZFAND2B, SLC27A6, NUTM2E, AGL, GLP1R, RNF32, CNOT7, THNSL1, SHISA2, TCF20, TBC1D10C, ZNF717, TERF2IP, CAND2, RNF4, EHMT1, STK10, PSME1, UBN1, FLI1, SHCBP1, NUTM2G,
ACD, CCDC188, STAP1, CENPB, SH3BP5, FOXQ1, ELF4, FERRY3, SBF1, IDH1, S100A14, SASH3, PUS10, ARHGAP35, NOP10, SAGE1, SFT2D1, YARS2, CSTF2, HOXD3, STK4, CLMN, TLE2, PTK6, OBI1,
ZWINT, LRRC41, RNF41, SMAD6, PRR23A, PRDM5, BANP, HDIP1, GNL3, TPP2, TSSK3, TINF2, NUTM2D, HOXA4, PTPN23, PABPC1L, ELF2, ZNF829, SPAG5, DTWD2, EEFSEC, NFKBID, ESPNL, METTL3, ERCC4,
GPR143, DCLRE1B, ZFAND5, NUTM2B, BECN1, TELO2, SIPA1L2, ZNF20, TRMT13, ZIC2, SH3BGRL3, RFX8, UBE2O, C21orf58, ATMIN, ZBTB4, ACP4, RO60, CFLAR, FBXL3, UPK3A, SPMIP3, LRRC46, PCNP, LYRM4,
SYNGAP1, SCAF11, PIR, FOXF2, YME1L1, HIF1A, MEAF6, BOC, BTN3A3, IVL, ESRP1, MDC1, ERCC6, TTC9, TRAK2, MED7, DHX35, SKIDA1, PBX3, SKIC2, GMFG, SAFB2, TP53BP1, PLAGL1, PHPT1,
KNL1, REXO1, SMN2, LAGE3, MESD, TOE1, GABARAPL2, HDC, SKI, CLK2, CORIN, PAPOLG, FAAP20, C9orf153, INCENP, ZNF32, CENPI, ZNF350, NRIP2, INTS13, HACE1, BHLHE40, DRG1, ZBTB20, RAD18,
CHFR, ZNF221, INF2, STK35, ANGEL2, GATA4, HOPX, RNF34, MTMR10, EBF2, RALBP1, DCPH1, TSC22D1, ENOPH1, NCOA2, GARIN1B, INTS12, FBXO48, GLIS1, SVBP, COMMD3-BMI1, ICE1, SIM2, IRF2BPL, SATB1,
PARP3, FGGY, NEMF, CDKN1C, PPARA, ZNF143, SYCP1, ELL, DGCR8, ZNF234, GON4L, CENPO, KDM5A, TERF1, NOCT, ANKRD29, RANBP17, PKN2, USP7, PSMC3, STAT4, NCAM2, SHOC1, FOXC2, PLXDC2,
SUGT1, VIRMA, KCTD13, ZNF226, TKT, GEMIN4, SCHIP1, ZNF792, ZC3H8, TC2N, SCRT1, TMEM62, NEFH, NFIL3, STAG1, SMN1, MAML2, HHEX, ZNF300, TMA7, SAP25, FGF23, CCAR2, FLYWCH1, GEMIN2,
C19orf44, GTPBP1, UQCC2, ZNF786, BOLA3, ZNF470, CGAS, KLHDC2, FANCD2, NUDT21, ZNF511-PRAP1, RP2, ZBED2, HOXA10, TSPAN15, NKX2-4, LHFPL2, TYMP, ZNF433, RMI1, POLE2, NUP210L, ZNF565, NPHP4, PERM1,
TONSL, SAP18, RPA2, DAXX, PSMA1, NEUROG1, ENSG00000288000, TIGD2, PLEKHH2, NFATC1, GCNT7, CBX4, ZNF239, XPA, ZFAT, TRMT2B, DCANP1, CHN2, HOXC10, KLHL17, AOX1, PMS1, LACTBL1, DNMBP, HGH1,
SEMA6A, HOXB7, LRRN4CL, SMS, RNPEPL1, SRCAP, ZNF26, HELB, C4orf54, LRRC9, TAMALIN, CBX6, MRPL36, DPH7, APBB3, THRB, YARS1, ANKZF1, PABIR1, HDLBP, HIKESHI, UBASH3B, BRCA1, FAS, INAVA,
MED19, WDR31, GTF2B, RAPH1, RAD50, BRF1, SNAPC2, DLX6, CDKN1A, RAD51B, NELFA, PPP1R10, EXOC6B, PPP2R3C, CPLANE2, SP100, NUDT9, DAPL1, STK16, PALM3, NHLH2, PSTK, FANCL, KIF18B, ARNT,
PRRX2, ISX, NAA15, JRK, BCL11A, PDGFRA, MYO1C, PRDM8, CALML6, ZNF514, C11orf71, ZNF202, CACNA1G, STK32B, EBLN2, POLG2, NELFE, NT5C3A, PML, UBE2M, RTN1, AFF4, UIMC1, PPP1R14A, ABRAXAS1,
L3MBTL1, GTF3C6, PRDM16, RIBC1, GEMIN5, TRMT44, NSMCE2, RORC, ZBTB45, NDUFS3, PLEKHA2, RNF168, SERF1B, RGS10, TRMT11, ZNF341, NR1D1, TRIM22, COIL, DEPTOR, DSN1, ITGB1BP1, AMER1, SNAPC3, UNC80,
YTHDC2, BABAM1, TERF2, TOPBP1, ID2, KAT6B, ATP8B1, EFCAB12, NLGN1, IGHMBP2, TMA7B, WDR49, OGFOD2, CBX1, WDPCP, NELFCD, NMNAT1, BCL9, CENPT, CSF1, IKZF4, NOVA2, TSSK6, AHCTF1, NPAT,
YY1
